# PD027768

Organism: Homo sapiens
Source: Probes & Drugs

Targets (6):
- CYP2D6 (cytochrome P450 family 2 subfamily D member 6 (gene/pseudogene)): biochemical pActivity 5.6
- CYP2C9 (cytochrome P450 family 2 subfamily C member 9): biochemical pActivity 5.5
- CYP1A2 (cytochrome P450 family 1 subfamily A member 2): biochemical pActivity 6.8
- TSHR (thyroid stimulating hormone receptor): biochemical pActivity 5.6
- CYP2C19 (cytochrome P450 family 2 subfamily C member 19): biochemical pActivity 5.6
- CYP3A4 (cytochrome P450 family 3 subfamily A member 4): biochemical pActivity 5.5
